Organism: Danio rerio
Source: ZFIN single-gene phenotypes, by affected structure or process
Aspect: biological process

Genes whose perturbation gives this phenotype (6):
- krit1 (KRIT1 ankyrin repeat containing): (decreased occurrence) krit1<ty219c/ty219c>; s843Tg ZDB-PUB-180722-18
- prkd2 (protein kinase D2): (disrupted) prkd2<zf454/zf454> ZDB-PUB-110713-29; (disrupted) WT + MO1-prkd2 ZDB-PUB-110713-29
- cemip2 (cell migration inducing hyaluronidase 2): (disrupted) cemip2<hu4800/hu4800> (AB/TL) ZDB-PUB-110914-5; (disrupted) cemip2<hu5935/hu5935> (AB/TL) ZDB-PUB-110914-5
- actc1a (actin alpha cardiac muscle 1a): (disrupted) actc1a<s434/s434>; s843Tg ZDB-PUB-120706-15
- gars1 (glycyl-tRNA synthetase 1): (disrupted) gars1<s266/s266>; ia5Tg ZDB-PUB-160325-7
- mmd (monocyte to macrophage differentiation-associated): (disrupted) AB + MO1-mmd ZDB-PUB-120724-8

Phenotype: endocardial cushion formation
The developmental process pertaining to the initial formation of an endocardial cushion. The endocardial cushion is a specialized region of mesenchymal cells that will give rise to the heart septa and valves.
Identifier: GO:0003272
Parent terms: is a anatomical structure formation involved in morphogenesis; part of endocardial cushion morphogenesis
